# Heterotopic Ossification

Organism: Rattus norvegicus
Source: Rat Genome Database disease ontology annotations
Evidence codes: IMP mutant phenotype; ISO sequence orthology

The development of bony substance in normally soft structures.

Genes annotated directly (6):
- Smad4 (SMAD family member 4): IMP PMID:19940863
- Gnas (GNAS complex locus): ISO from CTD PMID:18553568
- Cbfb (core-binding factor subunit beta): ISO from CTD PMID:17022082
- Mkx<em1Asah>: IMP PMID:27370800
- Runx2 (RUNX family transcription factor 2): IMP PMID:19940863
- Mkx (mohawk homeobox): IMP PMID:27370800

Further genes annotated to more specific terms (8):
- Enpp1 (ectonucleotide pyrophosphatase/phosphodiesterase 1)
- Bglap (bone gamma-carboxyglutamate protein)
- Bmp4 (bone morphogenetic protein 4)
- Ctnnb1 (catenin beta 1)
- Sparc (secreted protein acidic and cysteine rich)
- Cant1 (calcium activated nucleotidase 1)
- Spp1 (secreted phosphoprotein 1)
- Xylt1 (xylosyltransferase 1)

Identifier: DOID:9003295
Synonyms: Ectopic Ossification; Pathological Ossification; Pathologic Ossification
Parent terms: is a Pathologic Processes
Child terms with annotated genes: Desbuquois dysplasia (2); progressive osseous heteroplasia (6); Ossification of Posterior Longitudinal Ligament (2)
